Organism: Homo sapiens
Source: CellMarker 2.0
Tissue: Undefined
Condition: normal

Marker genes (8):
- PTPRC (protein tyrosine phosphatase receptor type C): reported as B220; company (PMID )
- IRF8 (interferon regulatory factor 8): company (PMID )
- BACH2 (BACH transcriptional regulator 2): company (PMID )
- NF-kappa-B: company (PMID )
- CD81 (CD81 molecule): company (PMID )
- AICDA (activation induced cytidine deaminase): reported as AID; company (PMID )
- PAX5 (paired box 5): company (PMID )
- BCL6 (BCL6 transcription repressor): company (PMID )

Cell type: Germinal center B cell, Undefined
Cell Ontology: CL:0000844
